phosphatidylinositol biosynthetic process
Aspergillus nidulans FGSC A4, Gene Ontology annotations

The chemical reactions and pathways resulting in the formation of phosphatidylinositol, any glycophospholipid in which the sn-glycerol 3-phosphate residue is esterified to the 1-hydroxyl group of 1D-myo-inositol.

Identifier: GO:0006661
Synonyms: phosphatidylinositol anabolism; phosphatidylinositol biosynthesis; phosphatidylinositol formation; phosphatidylinositol synthesis; phosphoinositide biosynthesis; phosphoinositide biosynthetic process
Parent terms: is a glycerophospholipid biosynthetic process; is a phosphatidylinositol metabolic process
Aspect: biological process
Evidence codes: IBA biological aspect of ancestor; IEA electronic annotation

Genes annotated directly (2):
- ANIA_10682 (VAC14 family protein): involved in, IBA; IEA
- ANIA_00913 (CDP-diacylglycerol--inositol 3-phosphatidyltransferase): involved in, IBA
